MP_BLOOD_IN_LYMPH_VESSELS
Mus musculus, MSigDB 2026.2.Mm, Mammalian Phenotype Ontology

abnormal presence of constituents of blood not normally found in lymph vessels

Exact source: MP:0013971

Members (45):
Chst11, Fut8, Mybphl, B9d2, Myo9a, Coro1c, 1700067K01Rik, Pierce1, Trappc9, Sh3pxd2a, Traf6, Hmgxb3, Col4a2, Actn4, H13, Psph, Morc2a, Pdzk1, Slc5a7, Kifbp, Prmt7, Capza2, Zmynd11, Atg16l1, Crim1,
Gm5544, Ogdh, Flvcr2, Xpnpep1, Npat, Brd2, Setd5, Rala, Cpt2, Adcy9, Smg9, Trim45, Cbx6, Pth1r, 4933434E20Rik, Ehbp1l1, Celf4, Cfap53, Tent5c, Dmxl2
